radial glial cell differentiation
Bos taurus, Gene Ontology annotations

The process in which neuroepithelial cells of the neural tube give rise to radial glial cells, specialized bipotential progenitors cells of the brain. Differentiation includes the processes involved in commitment of a cell to a specific fate.

Identifier: GO:0060019
Parent terms: is a glial cell differentiation
Child terms with annotated genes: forebrain radial glial cell differentiation (2)
Aspect: biological process
Evidence codes: IEA electronic annotation; ISS sequence or structural similarity

Genes annotated directly (3):
- FGF10 (fibroblast growth factor 10): involved in, IEA
- GPR157 (G protein-coupled receptor 157): involved in, IEA
- STAT3 (signal transducer and activator of transcription 3): involved in, ISS

Further genes annotated to more specific terms (2):
- HES1 (hes family bHLH transcription factor 1)
- METTL14 (methyltransferase 14, N6-adenosine-methyltransferase non-catalytic subunit)
